# peptide butyryltransferase activity (GO:0140065)

Organism: Mus musculus
Source: miEAA, GO Annotations indirect mature

microRNAs (8):
- mmu-miR-132-3p
- mmu-miR-17-5p
- mmu-miR-20a-5p
- mmu-miR-26a-5p
- mmu-miR-344d-3p
- mmu-miR-344e-3p
- mmu-miR-410-3p
- mmu-miR-590-3p
